# Glycogen storage disease type 4

Organism: Homo sapiens
Source: Enrichr library Rare Diseases AutoRIF Gene Lists
Set type: genes associated with a disease
Resource: https://amp.pharm.mssm.edu/geneshot/

Genes (72):
ROBO2, IDUA, RAPSN, PHKG2, TNF, PGM1, GLB1, MYC, RYBP, AMPD1, TPM3, GALNS, EPM2A, PHEX, CFP, SLC37A4, NHLRC1, OFD1, CD40, M6PR, GYS1, SOD1, CACNA1S, PKD2, SIRT1,
TGFB1, AFP, GBA1, POU1F1, PGD, CPT2, ELP1, CCN2, G6PC3, SOX2, SAG, NSUN2, KCNJ2, MITF, HTR1F, GBE1, CD19, SAR1A, RBCK1, MPL, COL1A2, PROS1, RNF31, PREP, SCN4A,
HEXA, TRIB3, CGA, PYGL, CD4, KLF4, APOB, ABO, SAR1B, PRKAG2, HP, PHKA2, PYGM, PHKB, GAA, PIP, CTNS, ABCA1, ROBO1, PHKA1, PGC, NUCLEOLIN
